peptide metabolic process
Xenopus laevis, Gene Ontology annotations

The chemical reactions and pathways involving peptides, compounds of two or more amino acids where the alpha carboxyl group of one is bound to the alpha amino group of another.

Identifier: GO:0006518
Synonyms: peptide metabolism
Parent terms: is a metabolic process
Child terms with annotated genes: peptide modification (6); peptide biosynthetic process (9); peptide catabolic process (1)
Aspect: biological process
Evidence codes: IEA electronic annotation

Genes annotated directly (2):
- pam.L (peptidylglycine alpha-amidating monooxygenase L homeolog): acts upstream of or within, IEA
- pam.S (peptidylglycine alpha-amidating monooxygenase S homeolog): acts upstream of or within, IEA

Further genes annotated to more specific terms (14):
- bdh2.L (3-hydroxybutyrate dehydrogenase 2 L homeolog)
- cpq.L (carboxypeptidase Q L homeolog)
- gclc.L (glutamate-cysteine ligase, catalytic subunit L homeolog)
- gclc.S (glutamate-cysteine ligase, catalytic subunit S homeolog)
- gclm.L (glutamate-cysteine ligase, modifier subunit L homeolog)
- gss.L (glutathione synthetase L homeolog)
- lancl1.L (LanC like glutathione S-transferase 1 L homeolog)
- lancl2.L (LanC like glutathione S-transferase 2 L homeolog)
- lancl2.S (LanC like glutathione S-transferase 2 S homeolog)
- lancl3.S (LanC like family member 3 S homeolog)
- levi.L (levitide L homeolog)
- magainins.L (magainins L homeolog)
- pgq.L (preproprotein pGQ L homeolog)
- xt6l.L (XT-6 like precursor L homeolog)
